RXRB (retinoid X receptor beta) (part 1 of 2)
Homo sapiens, TFLink, small- and large-scale evidence

Targets (6824):
USE1, MNMIP1, MROH7, FOXRED1, TMF1, SLC46A1, SEC23IP, HEXA, DHRS1, SSUH2, ATF3, EIF2B5, COPS6, CHD2, PTGR3, MYL5, FBXO15, AHCTF1, NCAPG, PACSIN3, RAB31, STK11IP, DYNC2H1, NIPBL, YTHDF2,
KANSL2, UBE2I, SLC20A1, GAL3ST1, RAD52, ABHD2, RAB27A, FBXO6, HLTF, UACA, LSM8, MKRN2, GPAT3, NIPSNAP3B, C2CD5, ZNF778, TNKS2, KIAA0513, DLEU1, KIAA1586, ZBTB16, ZNF263, RIF1, GIT1, MTERF1,
CIMIP6, BCAR3, KDM3B, KIFC1, JRK, SAAL1, ZNF670, HEXIM1, WDR83OS, HSF2BP, CEBPD, SERPINB6, ZNF564, ZNF569, ACYP1, PBX3, TSLIG2, SLC25A30, PRR7, DNAJB4, BAZ2B, EDEM2, RREB1, KRT18, ATG7,
PBK, C11orf65, RPS25, EHBP1, ATF1, ZPR1, SETDB1, APLF, FAM120B, NHSL3, YLPM1, RAG1, GBX2, WDR81, ZC3HC1, EPOR, JUN, GEMIN6, NIPSNAP2, GLYATL1, MED23, DALRD3, MRPL4, RING1, CPEB4,
SCAMP4, FAM186A, DCAF17, TRAPPC3, EIF3F, TOB2, MYOM1, POLR3H, RITA1, ZNF32, SLC35B4, EPB41L2, QRICH1, OTOP2, EP400, FARSA, OXTR, BFAR, GLTPD2, GPT2, GDAP1, S100A16, PTPRG, HMBS, ATP7A,
ZMIZ1, RPS3, ZKSCAN3, KRI1, TRMT10C, SLC18B1, ZNF34, DUT, TMBIM6, NFYA, APOA1, MC5R, SLIRP, H1-10, CALM3, NUDT1, SOCS5, PMPCB, FYTTD1, PNCK, ZNF649, KRABD4, ATP6V1G2, VEGFD, RPS4Y1,
TMEM101, ATP6V1H, USP42, LAD1, C20orf203, FAM76B, TM2D1, INKA2, RABGGTB, SNX9, DUSP1, TMEM69, TXNDC9, LPCAT3, WASHC2C, CARMIL2, ABCA2, MT1G, SPG7, ABCC4, TUFT1, AP3S2, TRIM35, TSEN54, ZNF605,
PIP4P1, EEPD1, ELL, NCOR2, WNK4, MFF, SLC35D2, PLSCR1, MYLK, NSMCE2, ANKRD11, GALK1, FUBP1, RMDN2, CRLS1, PAOX, TAOK1, CHORDC1, SCN9A, PALM3, ATF4, DIXDC1, RPL22L1, NCKAP5L, RPS28,
SLC22A11, AMT, FKBP5, MYD88, LARGE1, MATK, ZMAT3, ABHD17C, ANKRD40, PGAP2, EBPL, ADSS1, SSNA1, TBL1X, ETV3, HINT1, CCNH, UBR2, TENT5A, RPS6KA3, MYO9A, SHOC1, KLK13, ETHE1, TNFRSF21,
MRPS21, KCTD8, EPG5, DHTKD1, ZDHHC4, SGPL1, PLEKHG4, DIABLO, ZNF780A, LRP6, ZFR, IL34, DENND6B, MISO1, TEFM, DHFR, MASTL, ZNF624, C12orf57, CEBPG, MRPS16, SF3A2, SLX4, MAP3K7, MAPK8,
SFXN5, KANSL1L, TMIGD3, TAF7, RMND5A, MIDEAS, PLEKHO2, FBN3, ADAMTSL2, TMEM135, PABPC4, CMSS1, TIMM44, PDLIM2, TMEM161B, ELMO1, DRC3, PDCD6, DAB2, TSPAN4, SMCO4, LYZ, PAIP2, ZNF460, SNORC,
ACTR8, MAMDC2, NRAS, CTNNBL1, ASMTL, MBD6, COX7A2, POLR3G, STK16, MRPL10, SLC35F5, CKAP5, UPF3A, CBX4, TSHZ1, WDR73, FBXL9P, STUM, PRR5-ARHGAP8, DDIT3, WDHD1, S1PR5, ADGRB3, BMPR2, USP40,
WDR31, RECQL5, TOMM22, AP4M1, TMEM37, EEFSEC, PARP10, HIBADH, AQR, ADGRF3, THOC6, ALS2, HNF4A, POLR2K, FBXO34, ECI1, HHEX, MRPL30, CCZ1, ENO1, ZNHIT6, SOCS3, LONP1, RAP2C, KCTD5,
CHDH, HSDL2, SENP3, TFB2M, ZNF781, KLF10, TTI1, SLC25A20, FMNL2, ARHGAP21, SERPINA11, TONSL, TEAD4, TOPORS, MGRN1, MOB4, ITGA2B, DDIT4, STX8, KEAP1, CYP2R1, ZNF551, PKP3, PPP4R2, SFSWAP,
UBA7, LDHD, SRC, CFAP206, MED4, FLOT1, MDH1B, TRIM56, SEC14L5, SLC33A2, SMIM7, RPS15, PTBP1, RRAGA, SLC11A1, TK1, FXYD6, CYP8B1, CCDC12, TLNRD1, MTG1, PFKFB2, FOXP2, ZBTB9, CGRRF1,
NDUFV1, SH3BP1, TNRC6B, CARF, SLC22A7, WDPCP, KMT5A, EIF2B3, HMGCR, B3GAT3, TOR1B, UBR5, ALDH3B1, MSX1, PYROXD1, RRM2B, TPX2, ISCA2, LAMP1, COPS4, ZNF827, CABLES2, NDUFAF6, DOLK, LUC7L2,
RFESD, MAB21L3, DIAPH1, TSC22D2, GOLGA1, MED22, SNRNP25, FUS, C15orf40, DNMT3A, ST6GAL1, KCNH1, TTLL4, EBAG9, ATP5F1D, SACK1H, MOCS1, YARS1, SMPD3, SIRT6, VCF1, DNAAF19, MOB3B, MVK, KANK1,
DUSP13B, RNF185, POLR2D, IQGAP2, RNF216, VOPP1, TMEM183A, DBNDD2, PDIA6, PTGR2, MOK, EFCAB13, SUGT1, PNPLA6, LUC7L3, TOR1AIP1, HCN1, NECAB3, SLC25A45, MIS18BP1, BICRA, ZNF318, TMEM64, SEPTIN1, COXFA4L3,
PRAP1, MICB, PKN1, FBXO43, FASTKD2, TRAPPC5, VMAC, ZNF214, IKZF5, REST, ACACB, DLX6, KLHL22, ZNF185, CHD1L, ARFRP1, ZNF554, HDAC5, TESK1, TMEM150A, GTF2H4, KYAT1, MAD2L1BP, POLR3E, RGS14,
DGAT1, UBE2V2, KAT5, GPHN, CAMTA2, NUDT3, GPR160, RETREG2, EFEMP2, CRYGC, SLC41A3, SETD2, ZNF337, INTS1, CD7, DNAJB9, ENPP3, ASPHD1, ZMYND10, TAFA5, TIMP1, OPA1, SLC40A1, ENKUR, NDUFB7,
RPS10, VTN, ZMYM2, CBX3, TXNDC12, YEATS2, SYN3, MLPH, MSRA, CRAT, FNDC3B, RRP8, DOCK6, EMID1, ADISSP, UQCC4, ZFP36L2, GGNBP2, C1GALT1, ZNG1C, PDE9A, FAM3B, RPL35, SIRT4, SERPINA12,
ZSWIM1, GAS2L1, VPS11, AKAP9, ARHGDIA, ZNF217, VPS33B, ERCC1, RNF113A, SNTG1, USP43, PEX3, ATP6V1A, TP53, NSDHL, TPD52L2, GAPDH, MTHFD2, ZNHIT1, RCC1, HLF, ITIH3, RNF168, RGS9, SEZ6L2,
YAP1, TTC28, MAPK1, MYO18B, PRIM2, PARK7, TPM3, FAM20A, ARL1, TLR3, NUTM1, DDX54, EIF1AD, SLC35E1, CDYL2, COMMD1, NIP7, TAF1D, CLDN6, PAPOLG, COMT, AKAP11, HPN, CDKN2D, PIGO,
PBLD, SLC8A2, BBX, RABIF, DPY19L1, GABARAPL1, PUS1, ZNF444, ERF, ALG1, PRMT5, MPI, DNAJC19, POLR2M, NIFK, CYP4F12, TMEM45B, RTL9, TRBV14, RO60, BRIX1, MRPS34, RBBP5, OAZ2, VMA12,
BZW2, MAB21L4, LRRC36, NOP9, SDCBP2, TMEM170A, USP6NL, SPOPL, ANKRD36B, HID1, NT5DC3, PHACTR4, SMIM19, PDIK1L, RAB2B, POLR2B, WWOX, TAOK2, ODAD1, ZNF629, ALDH3A2, MXD3, ZNF416, MTM1, CPSF4L,
AK7, H1-4, ESF1, FRAT2, CLDN16, SEC22B, LIMD1, KLHL17, CEMP1, HAUS8, NDUFV3, CBX7, DZIP3, RAF1, SLC25A12, ASB8, TMBIM1, ACE2, AKT2, CMTR1, EIF2B4, ST3GAL1, ACOT13, TEN1, GLRX3,
CERS4, RBM10, VPS25, UBE2F, ZNF775, TLE3, ATG4B, RALGPS1, OTUD7B, MYADM, DLGAP4, TRMT61B, HYCC2, AGFG1, GSK3A, AGL, FBXO22, ASPDH, DNAJC16, KLHL5, SLC35B3, CENPK, ZKSCAN8, SERPINB9, OAF,
ZNF664, KAZALD1, ARMC9, NHSL1, BIRC5, TLL2, MNT, TRAPPC14, DNAJC8, SERPINC1, FTCDNL1, RAB1A, GANAB, RLIG1, ADPRM, MISP3, RXFP3, CPAP, METRN, ABCA1, ANKRD36C, TRMT2A, CYP19A1, CNKSR3, NANOS2,
FZR1, DRC7, PLCD3, TGIF1, ZNF491, COMMD7, SCN2A, TAF11, C11orf68, PCTP, KLHL25, ANO6, PHF11, CCT5, MARCHF6, FTO, INTS4, LRRK1, ZNF346, PLA2G4D, AJM1, MED12L, ATG16L1, ZNF653, STX18,
MFHAS1, SOX5, PPP1R3D, TRAF1, WDR83, PAAF1, SPTBN4, CCDC102B, ZNF580, CTR9, TMC4, ALKBH2, SH3RF2, SKP1, LRR1, HERC5, BMP1, STRIP1, CHKB, CISD2, GLDC, SSTR5, MYCN, AP2M1, LAP3,
ALDH1B1, FGF9, LTBP1, AURKAIP1, ARPP19, PRODH2, UGDH, NRDE2, GPS2, PEX14, PHLDA1, HPR, PTPA, TLCD2, DNAJA2, PSMC6, MVB12B, RBM18, TPK1, SNAPC3, BHLHA15, AP1G2, MYH7, BNIP2, ALG10,
SASH1, HHAT, MNAT1, CENPT, DNPH1, MXRA7, FLNA, RNFT2, SMOC1, LIPT1, TAB3, C8A, AKR1C3, TACC1, CIC, UQCRC1, GLOD5, ST6GALNAC2, IL6R, FPGT, SLC71A2, UBA2, GDF5, PLCG1, SLC25A4,
IKZF4, PTPN9, POLDIP2, ARL4A, NKAIN1, SDCCAG8, DIP2A, TTPAL, RIMOC1, MKLN1, ADO, ZNF773, THOC5, AJUBA, CHTF8, CCDC47, FANCI, C6orf89, HP1BP3, NMNAT1, EIF4E2, SLCO2B1, PRPF40B, SAR1B, NAT9,
RPL36A, EXD3, PRPF38A, XPNPEP1, TTC4, ZNF791, TTC3, CSRNP3, VAMP2, SLC25A19, EIF3G, H1-2, ZNF524, GDF15, ZNF687, RFC4, CDK11A, UBA6, SKIDA1, SDC2, ADAM15, HPS6, RPS13, HAPLN1, PABPN1,
FUCA2, NABP2, ASF1B, AKAIN1, USP45, TNRC6C, CARD19, SNTB2, COPB1, LHFPL4, DYNLT3, ZNF581, RABL2A, ZNF331, C8B, GGACT, PLCH1, SLC25A24, UBL5, MEF2A, NECTIN2, YWHAG, TMEM222, ASCC1, GPNMB,
BORCS7, SYT14, GATA4, FGL1, ABHD16A, HNRNPA0, CLDN15, SLC16A3, TCIRG1, STARD10, BLOC1S5-TXNDC5, ULK4, COX6C, TSPAN1, KCNB1, FBF1, PNMA1, ABITRAM, PGAM1, PPP1R37, ZNF292, PDIA5, CCDC191, ERGIC2, VPS51,
CDC26, EIF3A, ZSWIM7, COLEC11, TRAPPC8, ITIH4, NFYC, CYP21A2, AP5Z1, ARMC5, IER2, VWA8, CDC34, NCOA4, ISG20, KLF16, DNAJC7, PEAK3, CCDC38, TMEM255A, RPS12, HNRNPU, PPT1, CAMK2G, CFAP36,
BTAF1, ZCCHC10, COX6B1, ATAD2, PHF21A, CHRNA5, KIAA1143, AUP1, EVPL, SH3D19, BAALC, POLR1F, ZNF501, SH2D6, NDUFB6, FAM13A, PNMT, CDH24, USP28, TAF1, DUSP12, AP2A2, BCAS2, TIMP3, NTAN1,
SLC9A7, MYG1, CD19, UBAP2, MYRFL, NRSN2, ELK4, RXFP4, NUMB, ZNF385C, RAD18, HSPE1, CDYL, RCC2, MAFB, VSIG2, RPRD1A, ANXA9, DPY30, KLHL27, DNAJB13, RSRC1, MTHFSD, GLUD1, RGS5,
MMP19, NEMF, BCL2L2, SOWAHD, TMEM259, TTLL12, GCGR, SDE2, XPO5, RNF6, DLG4, THAP8, G6PD, ZNF484, PER1, IQGAP3, UNC13A, CCN1, VARS1, BPHL, NDUFS7, RPL18, SOWAHB, ADH4, IGFBP1,
MRPL24, RETSAT, IGHMBP2, PLK2, WDFY1, STX16-NPEPL1, BIRC2, PKP4, SRXN1, SERPINF1, AIRIM, MGA, TMED4, A1CF, COMMD9, SSB, ATPAF2, SMAD3, CUX1, COX7A2L, RBM6, RHOF, SPIRE1, LRPPRC, GPR137,
ZNF623, ITPRIPL2, STX3, API5, TRAPPC12, AAR2, CASTOR3P, GUCY1A2, CD70, NOL9, NUMA1, PAQR9, KLF13, PDK1, AREL1, IL1RN, SYCE3, PAX8, SNX17, ALKBH7, ZNF219, ATP8B1, ZBTB40, TMPRSS3, RBM47,
NDUFAF1, AHI1, C6orf62, GPR61, CIB1, ZNF529, LEKR1, KDF1, SYAP1, SURF2, HINT2, TAMALIN, DRG2, OLFM1, ASAH1, SLC7A6OS, DYNLRB2, TRPV2, TRMT5, DAG1, TIMP2, NPC1, RNF19A, HIKESHI, CA14,
CCNY, FZD3, SAA4, RAB11FIP2, SH2D2A, SPOCD1, METTL18, IL17RD, MARCHF4, GPR158, BSDC1, SDHD, NUP214, ATP5MC3, CKMT2, MYLK3, RPH3A, MFSD1, JOSD2, DENR, BEND6, NR1D2, LRGUK, LCN8, EPS8,
PANK3, ZNF296, ZNF23, ALG8, SIMC1, ACKR2, STK3, IQCE, PNKD, LPAR6, PLEKHB1, DMKN, MCAM, PROSER3, AAGAB, BET1, PTPMT1, OBSL1, FADS1, SOAT1, CTSB, ARFGAP1, URGCP, ADRA1A, PAXIP1,
TTC31, GOLGA7, DNTTIP1, RSPO2, IFT22, THSD4, TNFSF4, ASB6, ZNF182, GMEB2, ISCA1, BOD1L1, KLF15, MRPL12, PNISR, FXYD5, CEP170, BSX, GPR37L1, ANG, RAMAC, NOL12, MCUB, IL20, TPRG1L,
SNRPD1, GNL1, YWHAE, IST1, DR1, DCC, ARHGAP1, ZNF638, SBNO2, UEVLD, LEMD3, PSMF1, SLC29A3, HM13, MICOS10, AGPS, CENPH, USH1G, NDC1, DVL2, TGFBI, TJP3, RPS10-NUDT3, MAFK, FBXO36,
STYXL1, TBL3, ETFB, TRAK2, SLC34A3, REXO4, AGGF1, RAB42, MRM1, SIPA1L1, PAK2, ABHD8, TNS1, GUCD1, H2BC14, C1RL, CHFR, KMT2C, ZNF25, BANP, RFPL2, ZFPL1, TRADD, YY1, REXO1,
TMEM141, ACIN1, FAM193B, DHX16, ZMYM5, POMGNT1, CSF2, MCM7, HRCT1, CENPW, SPEF1, GLS, MAVS, IER3, CCP110, CSF3R, KHK, TMEM140, PPP1R26, WDR25, BTBD1, SDC1, OSBPL11, PICK1, MKRN1,
GGA2, TAMM41, MCM4, SLC35F6, ATP10D, CSAD, RRN3, C12orf76, RPL23A, MEAK7, TBXAS1, THBS4, THOP1, APOB, KALRN, FTCD, DEPP1, SCPEP1, SOCS7, LRRC61, CES3, NSRP1, ALG11, TPM1, HSPD1,
SLC44A4, GALE, MRPS15, FMC1, GLMP, ZW10, MFSD8, POFUT3, PXN, MGME1, TMEM129, COASY, IDH1, HELQ, ZNF620, FAM117A, PBDC1, IRF9, NDUFS1, DENND6A, TCF3, MEP1A, NDUFB3, SERF2, ARV1,
SLC23A1, PRKCG, ETFA, PFN1, TSLIG3B, TNIP2, NLRP1, NETO2, SHB, DCUN1D5, TM4SF4, YJU2, C1orf52, AQP3, NOC4L, ZNF280C, LRRC1, PIGB, NIPAL3, DTWD1, SMG6, PPAN, MFSD12, RAB37, TAF1C,
LMO1, ATF7, HSD11B2, SYNM, ITGA7, ZNF503, CDK6, CNDP2, MARK2, SMIM13, TOMM5, BCL3, SMPDL3A, AVPI1, UTP4, PRICKLE1, KCTD18, AGMAT, OLFM2, MBNL3, PTDSS2, SLC25A10, VPS39, HOXA4, LRRC37A3,
ASDURF, PALM, MTMR11, NADK2, BTF3L4, AMH, POP1, TIMM50, BFSP1, RHOD, HIGD2B, STOML1, CDCA8, TBX15, EPS15, HDGF, CREBRF, ZNF644, PSMA1, GON4L, RHOBTB3, PFDN1, MARCHF8, LIMK2, YPEL5,
SLC49A4, TP53INP1, CDKN2AIP, JAK3, NPRL3, SULT1C2, MRPS24, DNAJC17, CRYBG3, H6PD, ZNF688, MRFAP1, ZNF862, ZFP82, TSC22D4, LIAS, ZFYVE16, SNX18, CTCF, PGK1, SAC3D1, SEC23A, ZNF10, FAM177A1, TNFRSF12A,
RILP, EIF3H, FAM169A, MCM8, SS18L1, FBXO7, SMPD2, CCDC159, RELT, BLOC1S6, MFNG, LAIR1, MRPL2, MBD2, CLPP, DRC4, SS18L2, RHBG, SYNE1, MSH5, MEIG1, GTF3C6, GAD1, MBLAC1, CEP15,
ACOT8, TMEM268, SECTM1, NCOR1, L3MBTL4, LMNTD2, FRS2, CCNL2, MYLIP, ZDHHC9, ABCD2, CYP4V2, CDH23, LFNG, PGAM5, P3H4, CDHR4, PCBP2, STK10, MTHFR, FRMD1, RNF103, FST, TOR1AIP2, GPALPP1,
STYX, DBF4B, RPP25L, PRXL2A, TTC19, C9, SLC35E2B, NBR1, CAPRIN2, DDX39B, TRA2B, UGGT1, RPL10A, YWHAQ, MRPL28, ZBTB41, TSFM, ANAPC16, TRGV9, ZNF440, PLK1, ABHD14B, AIFM2, LRMDA, SEC31A,
KLHL23, CCM2, PDHX, ANAPC11, SYP, AQP6, UTP11, UNC119, MBD1, GRK4, BRD2, ZNF251, TMEM86A, YWHAB, ATP5MC2, TTC38, DHRS4L2, SECISBP2L, RAB11A, OXR1, CNPY4, WDR37, TCEA3, OSTF1, POLE,
ELF3, PLAAT3, H2BC17, BNIP3, GRM2, SH3GL1, APAF1, KMO, PAH, ARVCF, H2AC4, SLC6A4, TXNDC15, PNRC2, E2F6, PFKM, AKAP1, GATD3, CTDSP1, MAP1S, DNAAF3, ARPC4, INTS10, KCNH3, BMF,
DHX8, PNPT1, MCMBP, PRP4K, ATAD2B, RPL12, SARS2, PRMT9, ANKRD31, PPID, PITRM1, TMEM41B, DDX55, TNRC18, CCL15-CCL14, DMGDH, UQCRH, TLR10, STMN3, PPHLN1, TMEM82, ARG2, GTF2A2, GFM1, PROZ,
PDCD7, MIR1915HG, PDE4DIP, SORBS3, CLYBL, AMDHD2, MEPCE, XKR9, RPS6KA1, MEF2B, MRPL9, UQCRQ, SH3PXD2B, NHERF2, CAAP1, CLDN23, NPLOC4, SHBG, DCUN1D3, FNIP1, TPGS1, FYRD1, BCL7C, KLF3, PXYLP1,
COPS7B, SOWAHC, NR1H2, UPF1, NACA, MAGI2, GATM, AADAT, FAM86B1, TTC12, ACADVL, RINT1, NDUFC1, PPP5C, NDUFA6, ZBTB38, TENT4A, EVL, SPRY1, FAM76A, PCK2, GYS1, ABCC6, BRD4, SCAPER,
SRCIN1, ERCC6L2, TUBB2B, SRP68, GPR6, IQANK1, NSFL1C, ABCF1, ALAS1, GH1, RRM1, EXOSC3, SDHC, AQP10, AMOTL2, RPL27A, P2RY2, TBC1D19, RFFL, MINDY1, CACNG2, CCDC192, NCOA3, CCN2, ACOX2,
STAT5B, OSCP1, C6orf136, HMG20B, NQO2, ZFYVE19, TNPO2, DGKD, COX14, TOMM7, ITSN2, TRIM44, KSR1, PKIG, SUMF1, SNRPE, GALNTL5, POP7, DBR1, COQ8B, KCNF1, KCNG3, STARD13, CATIP, TUBB4B,
CARD9, EIF2S3, CGGBP1, PDS5B, H3C1, ZNF783, WDR86, TUFM, PIGL, ANKS4B, IRF3, KBTBD4, C5, CAMK2B, AMDHD1, NDUFS3, CMTR2, RPUSD2, GTF2H2C, GANC, CTXN2, ESPN, TNFAIP3, BKGD, CELF5,
ZMYM4, GRIA2, RBM26, TLN1, MARCHF7, SNRPN, TNFRSF10D, ZNF709, RSF1, ZNF205, UIMC1, DIAPH3, ARHGDIB, NOS2, CHTOP, GPR17, TRAPPC6B, UBE2A, ARHGAP26, DCTN6, MYL6, CLEC16A, ESRP1, TCAF2C, CPS1,
QDPR, PRDX3, LCN10, ABI2, ELOVL1, CCL20, JMJD6, FNBP1, BCCIP, POLA1, ARRDC3, TMOD3, CWC27, SC5D, SLC35B1, MYH9, MAOB, CCDC170, ESRRA, PFDN6, C3orf52, GGCX, LGR5, RPL36AL, SH3YL1,
EPAS1, TJP2, PLEKHM1, NUP107, CEBPA, LAMTOR4, RCAN1, TBCEL, NAALADL1, TBC1D5, RTF2, UNC50, EIPR1, IGFL4, NARS1, LOC102724560, BTBD16, NOSIP, ANO10, RGPD8, ADGRG7, BAZ1B, TMEM191C, NLRC5, FKBP10,
GGT7, NXN, FAM133B, DNM2, SLC35A1, ATP6V0A1, BACH1, HECTD4, RAB43, UBXN11, GPR35, KAT14, PSMB9, GIPC2, NAA15, PNPLA7, MTF1, NLRC4, ZFYVE27, RBAK, ATP13A3, ITGA2, C1D, UNC45A, MLXIPL,
KRR1, RTL8C, VPS4A, CCT6A, WDR45, ZBED6, POLR2H, GPR19, UTP14A, NKIRAS2, NAA50, NOLC1, NCAPD2, RBM15B, ETV4, RARB, SCN4A, ABCA4, GCLC, ANKRD9, ENTPD2, KNL1, AOC2, DHFR2, ANTXR2,
CRIP1, MTDH, ZNRF3, TEX2, RABAC1, BDH1, PSMD2, COL16A1, SPECC1, TIMM29, ZNF526, SH2B1, MIA2, SUCLA2, ALG13, MED13, TBC1D2B, PRPF4, TXNDC17, MRPL21, FNBP4, FGFR1, NEK10, ELK3, RPL29,
TERF2IP, OVCA2, ATP13A4, NFKBIZ, TMEM44, DNLZ, PCNX1, HPS3, TRIO, MTRR, HSPA1B, SMARCAL1, TMEM186, SRRM1, CNPPD1, TTC23L, SLC11A2, PLA2G12B, HROB, AMPD3, SMAD7, SCAND1, MAFF, CLOCK, ZBED11,
GOLIM4, NUDT7, BROX, HNF4G, TLE6, ZNF552, C1orf159, GALNS, TGDS, RBM15, BTBD10, SLC68A1, CETN3, LMBRD2, ILK, ZNF232, C3orf36, SUGP2, ATP9B, FBXO25, FAM234A, DHX33, UBE3A, NDUFS6, RAB11FIP3,
TTLL11, ARFGEF2, EEIG2, SELENON, NDUFC2-KCTD14, GHR, TSR3, GPSM3, PSMB6, ZBTB18, ARL6IP4, HPX, UBE2D1, ZFPM1, CDCA2, ANXA2, EXOC5, MED24, MUC1, MITD1, ABTB2, INO80B-WBP1, EFHD1, ATP11A, YPEL1,
GAMT, TTC39A, SLC2A9, XPO4, APLP2, ADD3, ACSM1, PSCA, MEI1, CHI3L2, CCDC117, ALG3, RANBP6, MAP2K1, IFFO1, SAP30L, SLC27A2, C1GALT1C1L, MSI2, DCAF6, EWSR1, LSM11, UBXN10, USP21, PPCS,
ATP8B3, RASSF7, DBNL, SPATA13, AP2S1, ALOX12B, LTBP3, PGC, RNF111, SHOC2, ASF1A, FAM217B, ADRA1D, DGAT2, GPATCH4, CRIPTO, GOT2, PRIMA1, H4C1, RUMY1, ATMIN, HEATR5A, ADCY7, AP3B2, FSCN1,
EIF4A1, RNF13, BTBD18, MTMR14, RHOT2, C5orf63, TMEM14B, TMEM208, ROMO1, RUNDC3A, CDC6, CIAPIN1, DDX47, RPH3AL, COMMD2, NRN1L, PEMT, EXOC3L4, OSBPL2, GPC6, EIF4B, C4orf46, TTC14, SLC12A4, BCKDHA,
HSD17B12, SCNN1A, SELENOP, MAP3K11, TMSB10, BCAP29, RFLNA, NDUFA11, NPC1L1, ZNF384, PPP3CB, C1QTNF6, TOMM20, BUD31, ACVR1C, GRHPR, SNRPB2, NMT1, HIVEP1, TIMM9, RPRM, CAPZB, GLRX, TOMM70, PRKCI,
OTUD3, USP54, AHSG, ZNF304, ARL5B, HAL, CRYGS, METTL2A, TBPL1, ANAPC5, MAPK1IP1L, AIMP2, CUEDC1, ERAP1, CALCOCO1, DYNLT1, RRP15, FAM135B, VPS16, ESYT2, BBOX1, CES1, LRRC59, TXNDC11, PARL,
CTSD, INPP5F, ARHGAP17, FANCA, TAF13, RNASEH2C, RASGRF1, IFRD2, HTRA2, SLC38A6, NCAPD3, UQCRC2, YBX3, OAZ1, RPL22, OAS3, SRPRA, ZNF764, SUDS3, CIRBP, SLC2A14, APOA5, LHX3, NLE1, SPG21,
PREX1, FAM184A, SLC33A1, SOD2, ZNF69, PRAG1, ACVR2A, STX16, RSAD1, FBXO17, PARD3, DRC12, FUT8, S1PR4, PGRMC2, GOSR1, UTS2B, C3orf38, MAZ, FUT6, ANKRD36, CFB, GATAD1, ARID5B, WBP4,
MTNAP1, TAF15, NFATC3, FAM20C, AP3M2, PDZK1, NDEL1, CDC37L1, MAPK13, VRTN, F7, TMPO, NKX6-3, BRD3, PCOLCE, BTBD7, GIPC1, HSPBP1, BORCS8, RPS6KC1, TCP11L1, CENPF, NELFCD, NDRG1, UTRN,
ARF3, RFT1, SLC2A1, CD80, MIIP, RPGRIP1, TMEM177, PKM, TRMU, ARFIP2, B4GALT4, RBMS1, CCHCR1, ACTG1, FBXO44, PARP2, LRRC8E, CNNM4, CYREN, ARF6, PCSK1N, CFAP65, BABAM2, CCDC174, SCAF1,
PPARGC1A, TAF10, EZH1, CD99, MAT1A, PCMTD2, KDM6B, PDS5A, KNG1, SRP54, CEP250, TRIM50, SLC2A4RG, KLC4, KCNC1, TOP1MT, ATOSA, MAPK14, NMRK1, NFATC4, KIAA0753, GSDMA, RMI2, SLC22A4, DLG5,
IPO13, PTRH2, CSGALNACT1, NRP1, ESAM, PARP4, POLR3B, CPED1, RBAK-RBAKDN, FAAP20, P2RX6, RHOB, CNTNAP5, MRPS10, SCN4B, DCP1B, PPARA, ACP2, ACSM3, HSD17B2, VPS28, ABI1, ASGR2, GPD1, PHGDH,
TRUB1, ZNF395, CFDP1, ART5, RPL26L1, CHD3, C1QL4, NT5E, ECSIT, CATSPERB, GTPBP1, SLC15A4, CENPS-CORT, RNASEH1, ENGASE, GRAMD4, C2orf72, ZNF609, REV1, HDAC4, ITGA3, MRPL38, PEX5L, ABCD1, TRAIP,
QKI, ZSCAN22, CCDC34, TPH2, NBPF9, RAB11FIP4, LMTK1, RBM23, PSME3, CDK11B, PPM1H, RNF149, RPL8, USP4, ENTPD8, KIFC2, CMTM3, KLHL7, SIX1, ENOSF1, SLC5A2, C2CD4A, PSTK, HIBCH, TICRR,
GCNT2, CDAN1, MUL1, PRMT1, DHRS4, DNAJC25, CCND3, GCC2, SLMAP, TIMMDC1, ABTB3, PON3, NDUFS4, TUBGCP5, SLC9B1, GLIPR1L1, GMPPA, SETD1A, BCO2, OAS1, CCDC97, TBX6, THEM4, MCCC1, USP10,
AKAP10, RUVBL1, LY6G5C, YIPF4, PRLR, NT5DC2, ID1, SLX4IP, STX10, LCA5, NRIP1, WDR43, MYO9B, PECR, POLH, ZNF91, SERPINF2, SNX5, ST3GAL4, SCO1, APOF, TSNARE1, ZSCAN2, ZKSCAN5, ABR,
TCOF1, SYT17, LCAT, SEC14L6, HTR5A, PIP4P2, ZNF256, APOBEC3B, LRRC23, SLC22A16, NFIC, ERI1, ARHGAP11A, THAP10, PRR13, SGO1, CRACD, RESP18, MCPH1, RPP40, SEMA3C, DHDDS, B4GAT1, TRIM11, SLC17A5,
SLC38A8, P3H2, RABEP1, MIXL1, FEZF1, SCO2, LEAP2, PHF7, PKLR, MRPS14, HIP1R, PPM1K, OSGIN1, MIA3, TMEM214, ADIPOR2, NOL3, ARL4D, DKK1, HEBP2, ATP1A1, CORO1A, CABP1, DNASE1, VASP,
BCL2L13, PRRG2, ACBD4, ZNF547, UBA1, CNOT11, CKS1B, RNF34, ARK2N, APPBP2, BICD1, RPS3A, VPS50, NLN, LGALS8, EMX1, TMEM134, TRIM15, CYB5A, LMCD1, ZNF425, UBAP1, S100A4, SLC8B1, GNB1L,
EDC4, PIWIL2, HR, ADSL, SPRED2, GOLT1A, SLC23A2, KRT10-AS1, ATP6V1G1, LRIF1, TMEM220, MRPL16, EXOSC4, CCDC59, PGP, DQX1, KDM5D, AUTS2, LRP3, NR4A1, ZNF669, OXSM, KATNBL1, SIKE1, MDC1,
KCNS2, ZNF614, PHLDB2, IGKV6D-41, UNC80, F11, PRKAB2, POLM, DIP2B, EAF1, ERVK3-1, VIRMA, NFS1, LRRC46, TRA2A, AHNAK, CCT4, PLXNA2, IL7, LIN54, RGS20, PDHB, HYAL2, NOP10, AK2,
SAXO4, UBE2V1, ZNF821, HOOK2, CUL7, OSGEPL1, POMT2, VPS36, MAGEF1, ERCC5, CDC25A, SIAE, GGA1, PAWR, SLC35D1, CLIP1, ABT1, PSTPIP1, TM4SF5, MRO, FZD4, SEC14L1, BTG1, MTPN, CRB2,
CC2D1A, PTGES3, EIF1B, INTS5, MAPK8IP1, RHOBTB2, RSPH3, WDR13, CIB2, RARG, DCPH1, HS3ST3B1, NEK6, ACOT1, CCDC150, NECAB2, APOBEC3F, STPG1, IQSEC3, KIF21A, DNAJB2, LLGL2, PCSK1, CYB5R4, LONRF3,
LPIN2, ANAPC13, TSPAN10, BOLA3, NOM1, METTL22, TSEN15, PCF11, CHCHD3, WRAP53, NKAIN4, MED30, RNPEPL1, NLGN4Y, IYD, FEM1B, HIVEP2, MBTPS1, WBP1, MTARC2, NAT1, FBXO3, TRAPPC2, NEIL2, TPRA1,
ECT2, ZNF696, NOL11, PCGF2, HNMT, SLC17A9, ASTL, NECTIN1, TMEM218, NYAP2, GNAL, DHX35, ENC1, TEAD3, PPP1R21, LRG1, GNL3, INPP5D, ZNF610, MBL2, ZNF438, ATAD1, YTHDC1, INCA1, KMT2D,
ZNF608, SMURF2, PDLIM5, ZNF799, CACNA2D4, NEXN, SLC6A8, COX11, XYLB, EPHA2, MXD1, NMNAT3, ZBTB4, SCML2, RBM17, RASSF4, WWP2, DKFZp434P228, TUBA4A, GSTCD, NKAPD1, ELP6, COA4, RND2, NSUN5,
HS6ST1, LIM2, SMOX, SETD6, LTO1, ITPR2, ASB13, ZNF782, RWDD2B, SNX3, LRP1, TLE2, SLC22A5, GATD3B, RNF4, UBE3D, CITED2, FN3KRP, TSPAN3, AKR1A1, BAZ1A, MEGF8, CLDN1, MDM2, TTL,
C1orf105, CHSY1, POU2AF1, MUTYH, RNF215, RNF128, PDLIM1, BBLN, MON2, CHRNB4, RAD17, SP6, GPATCH2L, KIF3B, KPNA6, USHBP1, RPL27, SNRPD3, TTR, EMC2, ITGB2, DTD2, TEDC1, PLEKHG2, DIMT1,
IER5, UQCC6, SUSD1, ATXN3, EXOC7, EDEM1, LBHD1, GNAI3, KLHL38, CASP2, CCDC124, SND1, EHD2, CLN8, PKD1L2, PDLIM7, ACSM2A, TMEM203, PPM1N, RABGGTA, DAAM1, WBP2, PTEN, PTMS, ADGRG6,
IGLV10-54, IRF1, KCTD9, CALD1, USP32, DEAF1, SLC9A1, MTARC1, SRGAP1, ZHX1, P3H3, GSX1, PLG, IRS1, CASP7, SPATA12, SELENOM, ABHD11, LRRC8C, MRPL48, YIPF1, ABCB9, PA2G4, CLIC4, YIPF3,
TMPRSS5, NYAP1, WWC2, ATP6V0D1, GGH, FRA10AC1, SEMA3B, CHRNB2, POM121, HJURP, SMLR1, KIF14, ZNF44, TSPYL2, FOXL1, FOXP1, VPS29, DNAJC11, BAHCC1, IL6ST, DERPC, CHCT1, PIGX, PSMB3, MTRES1,
PRR15, NXPH1, DCAF11, VSTM2A, AFAP1, MAP1LC3B, FIBP, BMERB1, BUD13, NAA20, LOXL4, LARP4, FDX1, CC2D1B, ANKRD16, PTPN12, ORAI1, SCAND3, UBOX5, LRRC40, SLC49A3, CAP2, CLP1, SERPINE1, CHCHD10,
CYP27A1, HERPUD2, PCGF5, OGDHL, CAPZA2, BTK, DCUN1D4, MAPKBP1, EMC1, ATXN2L, POU6F2, C19orf12, TRIM37, EFNA3, PLAC8, PPP1R35, APPL1, BANF1, TMCC2, TMEM63B, DNAH7, FANCE, FGF18, EGLN3, RFX1,
RPTOR, SLC29A1, TGFA, KCNC3, FUOM, TANK, PPP1R7, TUBGCP6, CHMP3, PEBP1, FRMD6, ZNF587B, CFL1, LARP1, RXRB, RNF187, VILL, TCHP, MYO7A, DPY19L4, NKIRAS1, NGLY1, FOXN2, ZNF776, PRPSAP2,
BICDL1, CLIC1, ACSS3, MTSS2, ZNF875, B4GALT3, RGP1, MYO1B, SCOC, NUP58, SUPT5H, STOML2, LMAN1, CCNL1, WASHC2A, UBLCP1, APOA2, ZNF225, CLCN3, ZNF497, CAMLG, CCDC126, THAP6, TOX4, CALR3,
TTLL1, MAST1, SAT1, GALT, RPL37, OSBP2, CLUL1, CDCA5, RPL36, HPS4, PIGV, DSC2, PFAS, AZI2, ZNF740, ACER2, MBP, KMT2E, MICAL3, NBEAL1, TMEM184A, ROBO4, PDPR, OGT, CATSPERD,
DUSP28, RBM8A, SYTL2, EXOSC5, FRS3, IMPDH2, SF3B1, ROR1, ENKD1, SLC25A38, RBM27, NEDD4L, GSDMB, NUFIP1, KRT10, F2, HAMP, CXCL12, CCZ1B, PINK1, COMTD1, LRIG2, B4GALT1, IPPK, EEIG1,
TRUB2, PRRT1B, PLEKHM3, GAS2L3, CENPA, ZMYND8, IL17RB, CNEP1R1, GVQW3, PPP1R9B, SLC17A6, MFN2, TREX1, LRCH4, MPC2, PDGFRB, FLYWCH1, ELOVL6, MACROH2A2, ZC3H4, MTMR12, METAP2, UBXN2A, PARVB, NAPB,
MT1A, STAT3, FASTKD1, MAP2K4, RNF141, PSEN1, ZNF589, YPEL2, RASSF1, UBXN1, GNA12, TNK1, TBCE, MPG, SPTB, XAB2, R3HDM2, TAF1A, SPOP, ORM1, XRCC2, AGXT, PELI1, PSMD11, KLRG1,
MTIF2, TSLIG1, AP1B1, SLC20A2, CLDN14, CASP10, CHERP, SIX5, ARHGAP18, PET117, CCNJL, OR2F1, SPA17, CSNK1D, RSRC2, TNFRSF10B, FAM20B, GTF2I, SPAG9, CTNNAL1, SLC25A14, FBXL19, SLC13A5, MATR3, JPT2,
THUMPD2, EMP2, PPP4R3B, SSU72, EDF1, RNF38, SSBP1, GSAP, CKS2, KLHL24, HSD17B11, LTBP4, BCAM, SLC25A47, ZC3H12D, RAD23B, SMC3, SARDH, NCEH1, EFNB1, PMM2, ATP5ME, SLC39A5, TMEM65, R3HCC1,
SULT1A1, PLA2G6, GDI1, SLC38A9, SDR42E2, CLCN7, CORO7, ZNF487, DCTPP1, PARG, ZNF195, N4BP1, RNF122, TYW1B, KIAA1217, CCDC24, PDSS2, ID3, ACYP2, PRKDC, KATNIP, ALG10B, PAPOLA, MSL2, ACTR3B,
HAS3, CFAP77, GJB1, NHP2, NR3C1, MAX, MYO1C, NACC1, WSB2, ARHGEF39, BIN1, KANSL3, ZNF621, METTL23, PBRM1, NCOA2, PTPN11, BCKDK, IGLV1-36, SUMO1, WASHC4, XTBD1, GPR146, PLEKHJ1, ERLIN2,
SRSF11, U2AF2, PAQR4, CCNE2, C4orf36, UBE2E1, C4BPB, VPS53, RAPGEF5, RUBCN, TRIM29, ANKRD1, SAP30BP, RERE, TBCD, IMP3, RRS1, MTHFD1, USP46, MAN2C1, COX5A, ABCG1, FUBP3, STK4, PHF8,
STRN4, CCND1, MIGA1, TMEM266, MRPL39, PHF10, ANKRD53, TMCO4, SLC22A31, COQ9, IQSEC1, C5AR1, OARD1, RPL36A-HNRNPH2, DLL1, ZNF284, ABCC12, ANAPC2, CYP46A1, CEP164, POLQ, POU2F3, PIERCE1, TTLL13, ENAH,
NBPF19, PPA1, IGF1R, TXNDC5, PPM1M, DFFA, CFLAR, SYT1, CTDP1, SCD, RASGRF2, SLC25A37, SYPL1, KIAA1671, CTSC, ATG16L2, KLKB1, OLFM3, POR, SEC11A, ZNF721, ALG1L1P, PTPN3, RPS16, PPP6R1,
COPZ1, TBX1, HPD, SCARB1, HERC3, AP5B1, SULF2, GTF2E2, ZFAND2B, SH3TC1, RARS2, MTMR4, TRIM65, SPART, PPCDC, CFAP43, MIMS2, ATP5MJ, RBFOX2, SOX13, ZFP36L1, FBL, S100A10, ADORA3, TRAPPC9,
RRAS, ESRP2, CFAP68, ACAD8, THAP4, SRARP, ABCC2, ATXN1, VIP, AADAC, DGKQ, MBD3, SLC25A51, DEFB1, ELANE, TMEM63A, RPUSD4, IDUA, SNAPC1, HOMER2, RAP2A, ILF3, ZFAND1, VMO1, TRNP1,
TNPO1, UBA52, SULT2A1, UBAC2, CNPY2, PITPNM3, CEP89, PSMA3, RANBP1, RICTOR, PCDHGB4, TRAPPC10, TYMS, BNIP1, DUS1L, LSM10, NFE2L2, PPP1R12B, MTMR2, EIF3D, TBC1D4, SPRYD3, TXNRD1, CIP2A, MPST,
CFAP61, WIZ, ZNF286A, PFKFB1, IGF2BP3, TMCC1, DNAJB6, C15orf61, RAD9B, SSRP1, F10, GSE1, NFXL1, ENTPD6, FRAT1, CDKN2C, CENPC, KCTD13, GPR107, ZFP90, CASP9, GNAI2, CP, ORC6, TBCCD1,
ASB1, PHLDB1, VEGFB, SKIC2, DHRS13, PPM1J, LCK, NOL10, GCKR, MORC2, THYN1, HSD17B7, CNBD2, CHST9, EEF1A1, DGKA, OTUD4, CTBP1, C19orf53, ZNF106, ZNF280D, ALDOA, SVIL, INO80D, PDXDC1,
RBM19, THAP11, SPMIP6, ZNF30, GAK, CDK17, EXOSC6, ODC1, PPP1R3C, MC1R, MRPL15, SPDL1, FBXO31, PRR3, RAB9A, PLD1, TAFA2, KCNE3, WDR11, RESF1, ACAP2, RGMB, MANEAL, ETNK1, SENP1,
UGT2B4, ZNF165, ARL2BP, ZNFX1, CLK1, ENTPD5, PGLYRP2, DYNLL1, RNF20, MBD5, RND3, CRCP, ZNF74, OPRM1, PHYH, AP1AR, STC2, TTYH1, HEXIM2, NEDD4, BCAR1, PCYT2, MEX3D, NUFIP2, CYP51A1,
NSUN6, ZNF787, GLRX2, NSMF, S100A14, CXCL2, PLCG2, TRIM36, CPSF4, EPO, SPEG, POGLUT1, ABCF2, CHST12, NUP153, ALDH1A2, SOD1, EBF4, PTPRH, DAGLB, SGK2, GEMIN5, DENND4C, PTS, ZFP69,
TBC1D1, PNLIPRP2, BPTF, TMEM127, INO80B, METTL9, OVGP1, KAT6A, CHEK1, PURB, ZNF668, ENOPH1, ARLN, SMIM35, IL1R1, GOT1, CSMD3, CDK10, LAS1L, MIPEP, POLR3A, TMEM50B, GET3, IBTK, SPEF2,
GPHRB, ANGPTL8, INTS14, KLHL28, ZFP37, PCM1, PTBP3, BRF2, HSD17B14, LRRFIP2, NEU1, RTN4, SORL1, ERN1, LZTR1, ATP1B1, ZC3H7B, LRIG3, IGDCC4, FAT1, ARHGAP4, MRPL20, TDRP, OAZ3, ZNF813,
EIF3E, MYEOV, PIK3R2, ZNF436, POC1B-GALNT4, CAMKK1, ELP1, PRDX1, DHX30, AFF1, GSN, PSME1, NAGLU, BCL2L12, GLA, POGLUT2, SIGMAR1, RFC5, CEP41, PDE4C, NOX5, ASS1, PRDX6, PROKR1, RCN1,
TAF6L, CTNNBIP1, SCRIB, CRTC1, NR1I3, ABCB6, C6, IDH3A, MSANTD1, ZNF615, IMPA1, TNFAIP8, NFIA, RPL13A, DCK, SSR2, TBL1XR1, ZMAT1, KPNA7, TSGA10, CYP1A1, ARFGAP2, SNX19, ZCWPW1, NUP54,
TATDN3, VKORC1, PHF19, NDUFA7, HCAR1, RAMP1, STK11, AGO1, KIF16B, SRA1, S100A13, CDKL1, HECTD3, MRPL34, NAA40, RTEL1, BAIAP2L1, AIDA, TTC27, ZNF83, ACLY, PRDX2, TRIM52, DEPDC7, APOC4,
EFCAB14, RIPOR1, MRPL33, SNUPN, WDR62, ACAD9, PPP6R2, SPATA20, ZSCAN30, EXT1, SPPL2A, CDC73, SMIM8, CCDC121, SPATA1, CCDC63, DHX15, DEDD2, ZNF112, G3BP1, SLC16A13, TAS1R1, ZNF639, NCOA5, PCCA,
STK40, METAP1, RAPGEF3, LITAFD, YY1AP1, SLC45A4, SWT1, SYNJ2BP-COX16, SCAI, FASN, ATRIP, INPP5K, RANBP2, ENO3, ZNF48, RCAN3, PSMB8, RAN, ARID1A, ZBTB35, HSF4, NOP56, GUF1, ABCA9, ELP3,
LIMS1, WFDC3, CDK3, FAM220A, SWI5, TGOLN2, ZBTB20, RAI1, WDR20, H2BC5, PRPSAP1, SZT2, DPP9, PPIF, SIK2, DHX36, KRABD5, THEM6, RIPOR2, GPR39, IFRD1, CSTF1, MLYCD, TMEM123, LDLR,
ZBBX, HMOX1, HOXC6, DVL3, TCFL5, CCDC186, WNT10A, SPTSSA, RALGDS, GRINA, PPM1A, TSACC, DET1, ANKMY2, CDKN1B, NFE2L1, RIDA, TPRG1, SMTN, HNRNPA2B1, CDC25C, RMP64, ARIH2, PACSIN2, HGSNAT
